Round cell sarcoma
Homo sapiens, DisGeNET, all sources

UMLS: C0553581
Class: Neoplastic Process

Score 0.1 to 0.3 (1):
- CIC (capicua transcriptional repressor)

Score below 0.1, mostly text-mined (19):
- DUX4 (double homeobox 4)
- EWSR1 (EWS RNA binding protein 1)
- MXD4 (MAX dimerization protein 4)
- PATZ1 (POZ/BTB and AT hook containing zinc finger 1)
- ATF1 (activating transcription factor 1)
- CD38 (CD38 molecule)
- ETV1 (ETS variant transcription factor 1)
- ETV5 (ETS variant transcription factor 5)
- FUS (FUS DNA/RNA binding protein)
- CD99 (CD99 molecule (Xg blood group))
- FOXO4 (forkhead box O4)
- NFATC2 (nuclear factor of activated T cells 2)
- PAX7 (paired box 7)
- SMARCB1 (SWI/SNF related BAF chromatin remodeling complex subunit B1)
- PHOX2B (paired like homeobox 2B)
- MGA (MAX dimerization protein MGA)
- CRTC1 (CREB regulated transcription coactivator 1)
- CCNB3 (cyclin B3)
- NUTM1 (NUT midline carcinoma family member 1)
